# Olfactory receptors, family 12 (OR12)

Organism: Homo sapiens
Source: HGNC gene groups

Members (3):
- OR12D1 (olfactory receptor family 12 subfamily D member 1 (gene/pseudogene))
- OR12D2 (olfactory receptor family 12 subfamily D member 2)
- OR12D3 (olfactory receptor family 12 subfamily D member 3)

Identifier: HGNC group 160
Parent terms: subgroup of Olfactory receptors (OR)
